TERF2 (telomeric repeat binding factor 2)
Homo sapiens, ChIP-Atlas target genes

Method: ChIP-seq peaks within 1 kb of the transcription start site, averaged over public experiments; at most 1,000 genes are listed

Genes ranked by mean peak score (34):
RPS29, GSTA4, MTRNR2L2, MTRNR2L8, NEMF, RGPD2, RGPD1, SCGB1C2, NPAS4, THUMPD3, COMMD9, ZNG1F, ZNG1E, ZNG1C, ARL14EP, AFG2A, NUDT6, ATP5MJ, PLAAT2, TSFM, SDCBP2, CHMP1B, CDK7, GTF2H3, EIF2B1,
BRSK2, ORC2, RPS15, H4C12, TBC1D23, ACTR6, POLR2H, NUP42, PDLIM2
